# maintenance of dauer

Organism: Caenorhabditis elegans
Source: Gene Ontology annotations
Aspect: biological process
Evidence codes: IGI genetic interaction

Maintenance of a nematode during the facultative diapause of the dauer (enduring) larval stage of nematode development.

Genes annotated directly (4):
- glp-1 (glp-1/Notch intracellular domain): involved in, IGI with daf-7 PMID:18599512
- ins-18 (INSulin related): involved in, IGI with daf-7 PMID:18599512
- lag-2 (Protein lag-2): involved in, IGI with daf-7 PMID:18599512
- strd-1 (STE20-related kinase adapter protein strd-1): involved in, IGI with par-4 PMID:19052547

Identifier: GO:0043055
Synonyms: maintenance of dormancy in the nematode
Parent terms: is a maintenance of diapause; part of dauer larval development
